# Partial corpus callosum agenesis-cerebellar vermis hypoplasia with posterior fossa cysts syndrome

Organism: Homo sapiens
Source: Orphanet rare diseases and associated genes

Partial corpus callosum agenesis-cerebellar vermis hypoplasia with posterior fossa cysts syndrome is a rare, hereditary, cerebral malformation with epilepsy syndrome characterized by severe global developmental delay with no ability to walk and no verbal language, intractable epilepsy, partial agenesis of the corpus callosum and cerebellar vermis hypoplasia with posterior fossa cysts.

Associated genes (1):
- KPNA7 (karyopherin subunit alpha 7): disease-causing germline mutation(s), PMID:24045845

Identifier: ORPHA:401959
Parent terms: is a Syndrome with a cerebellar malformation as a major feature; is a Syndrome with a posterior fossa cystic malformation as a major feature; is a Genetic syndrome with a cerebellar malformation as a major feature; is a Genetic syndrome with a posterior fossa cystic malformation as a major feature; is a Cerebral malformation with epilepsy
